# G-quadruplex DNA binding

Organism: Drosophila melanogaster
Source: Gene Ontology annotations
Aspect: molecular function
Evidence codes: IBA biological aspect of ancestor

Binding to G-quadruplex DNA structures, in which groups of four guanines adopt a flat, cyclic Hoogsteen hydrogen-bonding arrangement known as a guanine tetrad. The stacking of guanine tetrads results in G-quadruplex DNA structures. G-quadruplex DNA can form under physiological conditions from some G-rich sequences, such as those found in telomeres, immunoglobulin switch regions, gene promoters, fragile X repeats, and the dimerization domain in the human immunodeficiency virus (HIV) genome.

Genes annotated directly (2):
- rad50 (rad50): enables, IBA
- Rhau (RHAU helicase): enables, IBA

Identifier: GO:0051880
Synonyms: G quadruplex DNA binding; G quartet DNA binding; G-DNA binding; G-quartet DNA binding; quadruplex DNA binding; tetraplex DNA binding
Parent terms: is a DNA binding
